Organism: Homo sapiens
Source: Gene Ontology annotations
Aspect: cellular component
Evidence codes: IBA biological aspect of ancestor; IDA direct assay; IEA electronic annotation

Genes annotated directly (6):
- CLNS1A (chloride nucleotide-sensitive channel 1A): part of, IDA PMID:18984161; IEA; IBA
- SNRPD1 (small nuclear ribonucleoprotein D1 polypeptide): part of, IDA PMID:18984161; IBA
- SNRPD2 (small nuclear ribonucleoprotein D2 polypeptide): part of, IDA PMID:18984161; IBA
- SNRPD3 (small nuclear ribonucleoprotein D3 polypeptide): part of, IDA PMID:18984161
- SNRPE (small nuclear ribonucleoprotein polypeptide E): part of, IDA PMID:18984161; IBA
- SNRPF (small nuclear ribonucleoprotein polypeptide F): part of, IDA PMID:18984161; IBA

GO term: pICln-Sm protein complex
A protein complex that contains pICln (CLNS1A) and several Sm proteins, including SmD1, SmD2, SmE, SmF, and SmG.
Identifier: GO:0034715
Synonyms: 6S pICln complex
Parent terms: is a Sm-like protein family complex; part of cytoplasm
